GO term: positive regulation of double-strand break repair via homologous recombination
Species: Danio rerio
Database: Gene Ontology annotations
Description: Any process that activates or increases the frequency, rate or extent of double-strand break repair via homologous recombination.
Identifier: GO:1905168
Synonyms: positive regulation of HDR; positive regulation of homologous recombinational repair; positive regulation of homology-directed repair; positive regulation of HRR; positive regulation of Rad51-dependent recombinational repair; positive regulation of Rhp51-dependent recombinational repair
Parent terms: is a regulation of double-strand break repair via homologous recombination; is a positive regulation of DNA recombination; is a positive regulation of double-strand break repair
Regulates: positively regulates double-strand break repair via homologous recombination
Aspect: biological process
Evidence codes: IEA electronic annotation; ISS sequence or structural similarity

Genes annotated directly (1):
- skp2 (S-phase kinase-associated protein 2, E3 ubiquitin protein ligase): involved in, IEA

Genes annotated directly: involved in, ISS (7):
- rnf8 (ring finger protein 8, E3 ubiquitin protein ligase)
- mrnip (MRN complex interacting protein)
- wdr48b (WD repeat domain 48b)
- actr2a (actin related protein 2a)
- hdgfl2 (HDGF like 2)
- pias4a (protein inhibitor of activated STAT, 4a)
- actr2b (actin related protein 2b)
